Organism: Homo sapiens
Source: Probes & Drugs

Targets (7):
- HRH1 (histamine receptor H1): biochemical pActivity 5.79
- DRD3 (dopamine receptor D3): biochemical pActivity 5.92
- GPR119 (G protein-coupled receptor 119): cellular pActivity 5.5
- ADRB2 (adrenoceptor beta 2): cellular pActivity 6.04
- GLP1R (glucagon like peptide 1 receptor): cellular pActivity 5.63
- CCR2 (C-C motif chemokine receptor 2): biochemical pActivity 8.29
- FFAR4 (free fatty acid receptor 4): cellular pActivity 5.55

Compound: BMS CCR2 22
